Compound: HALOPERIDOL DECANOATE
Species: Homo sapiens
Database: DGIdb

Targets (71):
- HTR2A (5-hydroxytryptamine receptor 2A): inhibitor; ChEMBL, GuideToPharmacology
- KCNH1 (potassium voltage-gated channel subfamily H member 1): blocker; GuideToPharmacology
- CYP3A4 (cytochrome P450 family 3 subfamily A member 4): DTC
- DLG4 (discs large MAGUK scaffold protein 4): NCI
- MTHFR (methylenetetrahydrofolate reductase): PharmGKB
- ANPEP (alanyl aminopeptidase, membrane): NCI
- EIF2AK4 (eukaryotic translation initiation factor 2 alpha kinase 4): PharmGKB
- DRD1 (dopamine receptor D1): inhibitor; DTC, GuideToPharmacology, PharmGKB
- AR (androgen receptor): DTC
- HTR3A (5-hydroxytryptamine receptor 3A): PharmGKB
- DPP6 (dipeptidyl peptidase like 6): PharmGKB
- ANKK1 (ankyrin repeat and kinase domain containing 1): PharmGKB
- CYP2D6 (cytochrome P450 family 2 subfamily D member 6 (gene/pseudogene)): DTC
- NR4A1 (nuclear receptor subfamily 4 group A member 1): NCI
- HOMER1 (homer scaffold protein 1): PharmGKB
- ZIC4 (Zic family zinc finger 4): PharmGKB
- DRD4 (dopamine receptor D4): inhibitor, inverse agonist; ChEMBL, GuideToPharmacology
- GRIN2B (glutamate ionotropic receptor NMDA type subunit 2B): PharmGKB
- PLEKHA6 (pleckstrin homology domain containing A6): PharmGKB
- HTR1D (5-hydroxytryptamine receptor 1D): inhibitor; GuideToPharmacology
- EPM2A (EPM2A glucan phosphatase, laforin): PharmGKB
- NKX6-1 (NK6 homeobox 1): PharmGKB
- GRIA1 (glutamate ionotropic receptor AMPA type subunit 1): NCI, PharmGKB
- AKAP13 (A-kinase anchoring protein 13): PharmGKB
- HSPG2 (heparan sulfate proteoglycan 2): PharmGKB
- CACNA1C (calcium voltage-gated channel subunit alpha1 C): PharmGKB
- ABCB5 (ATP binding cassette subfamily B member 5): PharmGKB
- MAOB (monoamine oxidase B): NCI
- MAPK14 (mitogen-activated protein kinase 14): NCI
- HTR3E (5-hydroxytryptamine receptor 3E): PharmGKB
- KCNH2 (potassium voltage-gated channel subfamily H member 2): DTC, PharmGKB
- RGS2 (regulator of G protein signaling 2): PharmGKB
- GRIN2A (glutamate ionotropic receptor NMDA type subunit 2A): PharmGKB
- RTKN2 (rhotekin 2): PharmGKB
- TP53 (tumor protein p53): NCI
- BDNF (brain derived neurotrophic factor): NCI
- DTNBP1 (dystrobrevin binding protein 1): PharmGKB
- COMT (catechol-O-methyltransferase): PharmGKB
- FAAH (fatty acid amide hydrolase): PharmGKB
- GRIK4 (glutamate ionotropic receptor kainate type subunit 4): PharmGKB
- DRD3 (dopamine receptor D3): inhibitor, inverse agonist; ChEMBL, GuideToPharmacology
- MC4R (melanocortin 4 receptor): PharmGKB
- DRD5 (dopamine receptor D5): inhibitor; GuideToPharmacology
- SLC1A1 (solute carrier family 1 member 1): NCI
- CAMK2G (calcium/calmodulin dependent protein kinase II gamma): NCI
- GMNN (geminin DNA replication inhibitor): DTC
- TAS2R10 (taste 2 receptor member 10): agonist; GuideToPharmacology
- TAC1 (tachykinin precursor 1): NCI
- HSPA4 (heat shock protein family A (Hsp70) member 4): NCI
- UGT2B7 (UDP glucuronosyltransferase family 2 member B7): PharmGKB
- NPY (neuropeptide Y): NCI
- NT5E (5'-nucleotidase ecto): NCI
- DRD2 (dopamine receptor D2): inhibitor, inverse agonist; ChEMBL, DTC, GuideToPharmacology, NCI, TEND, TTD, TdgClinicalTrial
- ARID5B (AT-rich interaction domain 5B): PharmGKB
- HTR7 (5-hydroxytryptamine receptor 7): inhibitor; GuideToPharmacology
- HTR1A (5-hydroxytryptamine receptor 1A): inhibitor; GuideToPharmacology
- SIGMAR1 (sigma receptor chaperone 1): DTC
- HTR2B (5-hydroxytryptamine receptor 2B): inhibitor; GuideToPharmacology
- LDLR (low density lipoprotein receptor): NCI
- NTS (neurotensin): PharmGKB
- RYR1 (ryanodine receptor 1): PharmGKB
- CYP1A2 (cytochrome P450 family 1 subfamily A member 2): PharmGKB
- SLC6A3 (solute carrier family 6 member 3): PharmGKB
- IL1RN (interleukin 1 receptor antagonist): PharmGKB
- SLC2A4 (solute carrier family 2 member 4): NCI
- TOR1A (torsin family 1 member A): PharmGKB
- CYP3A43 (cytochrome P450 family 3 subfamily A member 43): PharmGKB
- SLC6A5 (solute carrier family 6 member 5): PharmGKB
- GRIN1 (glutamate ionotropic receptor NMDA type subunit 1): PharmGKB
- HRH1 (histamine receptor H1): inhibitor; GuideToPharmacology
- MTOR (mechanistic target of rapamycin kinase): DTC
